GO0050911 detection of chemical stimulus involved in sensory perception of smell
Homo sapiens, miEAA, miRWalk GO mature

microRNAs (5):
hsa-miR-1303, hsa-miR-148b-3p, hsa-miR-26b-5p, hsa-miR-335-5p, hsa-miR-7-5p
